Organism: Homo sapiens
Source: LncTarD

Positively regulated targets (21):
- ZEB1 (zinc finger E-box binding homeobox 1): Hepatocellular carcinoma, ceRNA(miR-326), cell proliferation(+);cell migration(+)epithelial to mesenchymal transition(+); Hepatocellular carcinoma, ceRNA(miR-326), tumorigenesis(+); PMID 31548493, 33292213
- SMURF1 (SMAD specific E3 ubiquitin protein ligase 1): Prostate cancer, ceRNA(miR-577), cancer progression(+); PMID 33292213
- MYB (MYB proto-oncogene, transcription factor): Gastric cancer, ceRNA(miR-139-5p), cell proliferation(+);cell metastasis(+); PMID 34898477
- N-cadherin: Cervical cancer, transcriptional regulation, cell migration(+);cell invasion(+);cell proliferation(+); PMID 34238747
- HDGF (heparin binding growth factor): Breast cancer, ceRNA(miR-384), cell proliferation(+);cell invasion(+); PMID 31586299
- PSMD10 (proteasome 26S subunit, non-ATPase 10): Papillary thyroid carcinoma, ceRNA(miR-214-3p), cell migration(-);cell invasion(-);cell proliferation(-);colony formation(-); Papillary thyroid carcinoma, ceRNA(miR-214-3p), cancer progression(+);colony formation(+);cell proliferation(+);cell migration(+); Papillary thyroid carcinoma, ceRNA(miR-214-3p), cell migration(+);cell invasion(+);cell proliferation(+); PMID 33292213, 32048306
- Snai: Cervical cancer, transcriptional regulation, cell migration(+);cell invasion(+);cell proliferation(+); PMID 34238747
- TOP2A (DNA topoisomerase II alpha): Renal cell carcinoma, ceRNA(miR-139-5p), cell proliferation(+);cell metastasis(+); Clear cell renal cell carcinoma, ceRNA(miR-139-5p), cell proliferation(+);cell migration(+); PMID 33292213, 31505165
- TRPC3 (transient receptor potential cation channel subfamily C member 3): Ovarian cancer, ceRNA(miR-339-5p), cell growth(+); PMID 33149611
- HOXC8 (homeobox C8): Osteosarcoma, ceRNA(miR-196a-5p), cell growth(+);cell proliferation(+);cell viability(+);colony formation(+); PMID 30791797
- SRGN (serglycin): Leukemia, ceRNA(miR-758-3p), cell growth(+); PMID 33292213
- WEE1 (WEE1 G2 checkpoint kinase): Laryngeal carcinoma, ceRNA(miR-384), cell migration(+);cell invasion(+); Laryngeal carcinoma, ceRNA(miR-384), cell proliferation(+);cell migration(+);cell invasion(+); Laryngeal carcinoma, ceRNA(miR-384), cell migration(+);cell invasion(+);tumorigenesis(+); PMID 33292213, 31238052
- RAB22A (RAB22A, member RAS oncogene family): Osteosarcoma, ceRNA(miR-151a-3p), cell growth(+); PMID 33292213
- GINS2 (GINS complex subunit 2): Urinary bladder cancer, ceRNA(miR-[0-9]15-5p), cell proliferation(-);cell migration(-);cell invasion(-);epithelial to mesenchymal transition(-); PMID 33292213
- RUNX2 (RUNX family transcription factor 2): Colorectal cancer, ceRNA(miR-539), cancer progression(+);prognosis; Colorectal cancer, ceRNA(miR-539), cell growth(+);cell migration(+);cell proliferation(+);cell invasion(+); Colorectal cancer, ceRNA(miR-539), cell growth(+);cell migration(+);cell invasion(+);cell metastasis(+); PMID 33292213, 32187965
- MYC (MYC proto-oncogene, bHLH transcription factor): Colorectal cancer, ceRNA(miR-182-5p), cancer progression(+); PMID 28731158
- ITGA5 (integrin subunit alpha 5): Breast cancer, ceRNA(miR-[0-9]26), cell viability(+);cell migration(-);cell invasion(-);Vav2/Rac1 signaling pathway(-); PMID 33292213
- YAP1 (Yes1 associated transcriptional regulator): Laryngeal carcinoma, ceRNA(miR-340-5p), cancer progression(-); Laryngeal squamous cell carcinoma, ceRNA(miR-340-5p), cancer progression(+);WNT/beta-catenin signaling pathway(+);apoptosis process(-);tumor growth(+); PMID 33292213, 32538668
- SMAD3 (SMAD family member 3): Hepatocellular carcinoma, ceRNA(miR-326), cell proliferation(+);cell migration(+)epithelial to mesenchymal transition(+); PMID 31548493
- PKM (pyruvate kinase M1/2): Breast cancer, ceRNA(miR-330-5P), cell proliferation(+); Breast cancer, ceRNA(miR-330-5p), cell growth(+);cell proliferation(+); Breast cancer, ceRNA(miR-330-5p), cell proliferation(+);glycolysis metabolic process(+);TGF-beta signaling pathway(+);IL-6/JAK2/STAT3 signaling pathway(+); PMID 33292213, 31956955
- ERG (ETS transcription factor ERG): Cholangiocarcinoma, ceRNA(miR-3173-5p), cancer progression(+);cell migration(+);cell proliferation(+); PMID 34647226

Negatively regulated targets (7):
- miR-196a-5p: Osteosarcoma, sponge, cell growth(+); PMID 30791797
- E-cadherin: Cervical cancer, transcriptional regulation, cell migration(+);cell invasion(+);cell proliferation(+); PMID 34238747
- KLF2 (KLF transcription factor 2): Malignant glioma, transcriptional regulation, cancer progression(+); PMID 33292213
- CDKN1A (cyclin dependent kinase inhibitor 1A): Malignant glioma, transcriptional regulation, cancer progression(+); PMID 33292213
- MED18 (mediator complex subunit 18): Gastric cancer, DNA methylation;transcriptional regulation, cancer progression(+);cell proliferation(+);cell viability(+)cell migration(+);cell invasion(+); Gastric cancer, DNA methylation, cell proliferation(-);cell migration(-);cell invasion(-);; PMID 31534128
- GSK3B (glycogen synthase kinase 3 beta): Ovarian cancer, oncogenic role(+); PMID 29758922
- CTNNB1 (catenin beta 1): Ovarian cancer, oncogenic role(+); PMID 29758922

Regulator (lncRNA or gene): SNHG3 (small nucleolar RNA host gene 3)
